# Kaufman oculocerebrofacial syndrome

Organism: Xenopus laevis
Source: Alliance of Genome Resources disease annotations
Evidence codes: IEA electronic annotation

A syndromic intellectual disability characterized by developmental delay, growth retardation with a small head circumference, facial dysmorphisms, and low cholesterol levels that has material basis in homozygous or compound heterozygous mutation in the UBE3B gene on chromosome 12q24.11.

Associated genes (2):
- ube3b.S (ubiquitin protein ligase E3B S homeolog): implicated via orthology, IEA based on UBE3B (Hsa)
- ube3b.L (ubiquitin protein ligase E3B L homeolog): implicated via orthology, IEA based on UBE3B (Hsa)

Identifier: DOID:0111456
Synonyms: blepharophimosis-ptosis-intellectual disability syndrome; blepharophimosis-ptosis-mental retardation syndrome; BPIDS; BPID syndrome; KOS; oculocerebrofacial syndrome, Kaufman type
Parent terms: is a autosomal recessive disease; is a syndromic intellectual disability; is a blepharophimosis; is a microcephaly; is a syndrome; is a Facies; is a Congenital Limb Deformities
